miR-151-3p
Homo sapiens, TargetScan Human 7.2

Method: predicted from conserved seed matches in 3' UTRs; 8mer sites are usually the strongest, then 7mer-m8 and 7mer-A1

Predicted targets whose best site is 7mer-a1 (25):
- AGO3 (argonaute RISC catalytic component 3)
- CALN1 (calneuron 1)
- CEP41 (centrosomal protein 41)
- CYLD (CYLD lysine 63 deubiquitinase)
- DECR1 (2,4-dienoyl-CoA reductase 1)
- EFNA4-EFNA3 (EFNA4-EFNA3 readthrough)
- ELMO1 (engulfment and cell motility 1)
- FRK (fyn related Src family tyrosine kinase)
- FSTL3 (follistatin like 3)
- IL17A (interleukin 17A)
- PAPOLG (poly(A) polymerase gamma)
- PDE3A (phosphodiesterase 3A)
- PPP1R16B (protein phosphatase 1 regulatory subunit 16B)
- PSME3 (proteasome activator subunit 3)
- RPS6KA3 (ribosomal protein S6 kinase A3)
- SEPTIN7 (septin 7)
- SLC44A1 (solute carrier family 44 member 1)
- SP3 (Sp3 transcription factor)
- STRN3 (striatin 3)
- TMED7-TICAM2 (TMED7-TICAM2 readthrough)
- UBE2N (ubiquitin conjugating enzyme E2 N)
- UNC5B (unc-5 netrin receptor B)
- USP6NL (USP6 N-terminal like)
- ZNF292 (zinc finger protein 292)
- ZNF704 (zinc finger protein 704)

Predicted targets whose best site is 7mer-m8 (43):
TANC2, ABCA9, PURB, ZC3H14, TOR1AIP2, MYLK4, RPRD2, INSR, TNIK, PKIA, VAMP1, ZFAND5, HHIP, CRK, GABRB1, NUFIP2, TMX1, CALD1, LAMTOR3, ZMAT1, SPATS2, ENSG00000258311, PTGER3, FTO, PDHA1,
KLF12, RFESD, CALCR, ADAMTS15, SRD5A1, ZKSCAN1, POU4F1, VCF1, RANBP17, NAV3, HK2, PRKAA2, TWIST1, FIGN, HIF1A, PLXNA4, TP53, RYBP

Predicted targets whose best site is 8mer (44):
RC3H1, CLASP2, PFN2, TRPM3, NPAS3, SETBP1, GHR, CYP7B1, PITPNA, NIPAL2, DEUP1, YTHDF3, MFAP5, ILRUN, AKT3, CLK1, TMEM98, DLC1, MAF, ATP2A2, PKNOX1, PANK2, IDE, UPP2, NAPEPLD,
NEURL1B, SIX1, NRAS, SOCS5, CHL1, ZFPM2, NPL, RPA1, CREBRF, GAN, AGO2, TRA2B, CASD1, ATM, LRIG2, ENPP1, MEX3C, FXR1, ST8SIA2
